Organism: Homo sapiens
Source: Harmonizome dataset PFOCR Pathway Figure Associations 2024
Set type: pathway
Association: protein-pathway associations extracted from figures in published literature
Measurement: association by literature curation

Genes (7):
- AMPD3 (adenosine monophosphate deaminase 3)
- HFE (homeostatic iron regulator)
- LTA (lymphotoxin alpha)
- LTB (lymphotoxin beta)
- DBI (diazepam binding inhibitor, acyl-CoA binding protein)
- HSD3B7 (hydroxy-delta-5-steroid dehydrogenase, 3 beta- and steroid delta-isomerase 7)
- PGF (placental growth factor)

Gene list: PMC2671916__F6
Novel functional modules with dynamic gene expression changes potentially linked to prion pathophysiology: (A) androgen metabolism, (B) iron metabolism, (C) arachidonate/phospholipid metabolism (Pathway Figure Optical Character Recognition, )
Study: PMC2671916
Link: https://pfocr.wikipathways.org/figures/PMC2671916__F6.html
